crizotinib
Homo sapiens, DrugCentral

Targets (150):
- AAK1 (AP2 associated kinase 1): pKd 5.64; kinase
- ABL1 (ABL proto-oncogene 1, non-receptor tyrosine kinase): pKd 8; kinase
- ABL2 (ABL proto-oncogene 2, non-receptor tyrosine kinase): pKd 6.34; kinase
- ACVR1 (activin A receptor type 1): pKd 6.36; kinase
- ACVR1B (activin A receptor type 1B): pKd 6.07; kinase
- ALK (ALK receptor tyrosine kinase): inhibitor; mechanism of action; pKi 9.13; kinase
- ANKK1 (ankyrin repeat and kinase domain containing 1): pKd 6.11; kinase
- AURKA (aurora kinase A): pKd 6.59; kinase
- AURKB (aurora kinase B): pKd 7.12; kinase
- AURKC (aurora kinase C): pKd 5.37; kinase
- AXL (AXL receptor tyrosine kinase): pKd 8.11; kinase
- BLK (BLK proto-oncogene, Src family tyrosine kinase): pKd 6.96; kinase
- BMP2K (BMP2 inducible kinase): pKd 6.13; kinase
- BMPR1B (bone morphogenetic protein receptor type 1B): pKd 6.64; kinase
- BMX (BMX non-receptor tyrosine kinase): pKd 5.44; kinase
- BTK (Bruton tyrosine kinase): pKd 5.11; kinase
- CAMKK2 (calcium/calmodulin dependent protein kinase kinase 2): pKd 5.82; kinase
- CASK (calcium/calmodulin dependent serine protein kinase): pKd 6.85; kinase
- CDK11A (cyclin dependent kinase 11A): pKd 6.38; kinase
- CDK11B (cyclin dependent kinase 11B): pKd 6.12; kinase
- CDK7 (cyclin dependent kinase 7): pKd 6.48; kinase
- CDKL2 (cyclin dependent kinase like 2): pKd 5.68; kinase
- COQ8B (coenzyme Q8B): pKd 5.96; kinase
- CSF1R (colony stimulating factor 1 receptor): pKd 6.68; kinase
- DCLK1 (doublecortin like kinase 1): pKd 6.48; kinase
- DCLK2 (doublecortin like kinase 2): pKd 6.43; kinase
- DDR1 (discoidin domain receptor tyrosine kinase 1): pKd 6.29; kinase
- DMPK (DM1 protein kinase): pKd 5.85; kinase
- DSTYK (dual serine/threonine and tyrosine protein kinase): pKd 6.35; kinase
- DYRK2 (dual specificity tyrosine phosphorylation regulated kinase 2): pKd 5.4; kinase
- EGFR (epidermal growth factor receptor): pKd 5.57; kinase
- EIF2AK2 (eukaryotic translation initiation factor 2 alpha kinase 2): pKd 5.96; kinase
- EPHA1 (EPH receptor A1): pKd 6.85; kinase
- EPHA2 (EPH receptor A2): pKd 7; kinase
- EPHA3 (EPH receptor A3): pKd 6.15; kinase
- EPHA4 (EPH receptor A4): pKd 6.44; kinase
- EPHA5 (EPH receptor A5): pKd 6; kinase
- EPHA6 (EPH receptor A6): pKd 7.19; kinase
- EPHA7 (EPH receptor A7): pKd 6.33; kinase
- EPHA8 (EPH receptor A8): pKd 6.55; kinase
- EPHB1 (EPH receptor B1): pKd 6.92; kinase
- EPHB4 (EPH receptor B4): pKd 6.24; kinase
- EPHB6 (EPH receptor B6): pKd 8.22; kinase
- FER (FER tyrosine kinase): pKd 6.57; kinase
- FES (FES proto-oncogene, tyrosine kinase): pKd 6.35; kinase
- FGFR3 (fibroblast growth factor receptor 3): pKd 5.57; kinase
- FGR (FGR proto-oncogene, Src family tyrosine kinase): pKd 6.17; kinase
- FLT1 (fms related receptor tyrosine kinase 1): pKd 5.64; kinase
- FLT3 (fms related receptor tyrosine kinase 3): pKd 6.68; kinase
- FRK (fyn related Src family tyrosine kinase): pKd 5.54; kinase
- FYN (FYN proto-oncogene, Src family tyrosine kinase): pKd 5.89; kinase
- GRK4 (G protein-coupled receptor kinase 4): pKd 5.38; kinase
- HIPK4 (homeodomain interacting protein kinase 4): pKd 5.44; kinase
- IGF1R (insulin like growth factor 1 receptor): pKd 6.11; kinase
- IKBKB (inhibitor of nuclear factor kappa B kinase subunit beta): pKd 5.26; kinase
- IKBKE (inhibitor of nuclear factor kappa B kinase subunit epsilon): pKd 6.15; kinase
- INPPL1 (inositol polyphosphate phosphatase like 1): pIC50 5.26; enzyme
- INSR (insulin receptor): agonist; pKd 6.47; kinase
- INSRR (insulin receptor related receptor): pKd 6.22; kinase
- IRAK1 (interleukin 1 receptor associated kinase 1): pKd 7.31; kinase
- IRAK3 (interleukin 1 receptor associated kinase 3): pKd 7.51; kinase
- IRAK4 (interleukin 1 receptor associated kinase 4): pKd 5.44; kinase
- ITK (IL2 inducible T cell kinase): pKd 5.7; kinase
- JAK1 (Janus kinase 1): pKd 6.48; kinase
- JAK2 (Janus kinase 2): pKd 6.54; kinase
- JAK3 (Janus kinase 3): pKd 6.7; kinase
- KIT (KIT proto-oncogene, receptor tyrosine kinase): pKd 6.1; kinase
- LCK (LCK proto-oncogene, Src family tyrosine kinase): pKd 7.52; kinase
- LIMK1 (LIM domain kinase 1): pKd 6.08; kinase
- LIMK2 (LIM domain kinase 2): pKd 6.16; kinase
- LTK (leukocyte receptor tyrosine kinase): pKd 7.92; kinase
- LYN (LYN proto-oncogene, Src family tyrosine kinase): pKd 6.03; kinase
- MAP2K3 (mitogen-activated protein kinase kinase 3): pKd 5.48; kinase
- MAP3K1 (mitogen-activated protein kinase kinase kinase 1): pKd 5.96; kinase
- MAP3K12 (mitogen-activated protein kinase kinase kinase 12): pKd 6.77; kinase
- MAP3K13 (mitogen-activated protein kinase kinase kinase 13): pKd 6.64; kinase
- MAP3K15 (mitogen-activated protein kinase kinase kinase 15): pKd 5.55; kinase
- MAP3K19 (mitogen-activated protein kinase kinase kinase 19): pKd 6.01; kinase
- MAP3K2 (mitogen-activated protein kinase kinase kinase 2): pKd 7.14; kinase
- MAP3K3 (mitogen-activated protein kinase kinase kinase 3): pKd 6.96; kinase
- MAP3K7 (mitogen-activated protein kinase kinase kinase 7): pKd 5.74; kinase
- MAP4K1 (mitogen-activated protein kinase kinase kinase kinase 1): pKd 7.41; kinase
- MAP4K2 (mitogen-activated protein kinase kinase kinase kinase 2): pKd 7.1; kinase
- MAP4K3 (mitogen-activated protein kinase kinase kinase kinase 3): pKd 7.12; kinase
- MAP4K5 (mitogen-activated protein kinase kinase kinase kinase 5): pKd 7.1; kinase
- MAPK7 (mitogen-activated protein kinase 7): pKd 6.29; kinase
- MERTK (MER proto-oncogene, tyrosine kinase): pKd 8.44; kinase
- MET (MET proto-oncogene, receptor tyrosine kinase): inhibitor; mechanism of action; pKd 9.26; kinase
- MINK1 (misshapen like kinase 1): pKd 5.36; kinase
- MLKL (mixed lineage kinase domain like pseudokinase): pKd 6.66; kinase
- MST1R (macrophage stimulating 1 receptor): pKd 7.6; kinase
- MUSK (muscle associated receptor tyrosine kinase): pKd 6.64; kinase
- NEK7 (NIMA related kinase 7): pKd 5.24; kinase
- NEK9 (NIMA related kinase 9): pKd 6.1; kinase
- NIM1K (NIM1 serine/threonine protein kinase): pKd 5.34; kinase
- NPM1 (nucleophosmin 1): pIC50 7.29; kinase
- NTRK1 (neurotrophic receptor tyrosine kinase 1): pKd 7.02; kinase
- NTRK2 (neurotrophic receptor tyrosine kinase 2): pKd 7.43; kinase
- NTRK3 (neurotrophic receptor tyrosine kinase 3): pKd 7.09; kinase
- NUAK2 (NUAK family kinase 2): pKd 6.92; kinase
- PIP5K1A (phosphatidylinositol-4-phosphate 5-kinase type 1 alpha): pKd 5.49; kinase
- PLK4 (polo like kinase 4): pKd 7.22; kinase
- PRKAA1 (protein kinase AMP-activated catalytic subunit alpha 1): pKd 5.62; kinase
- PRKD1 (protein kinase D1): pKd 6; kinase
- PRKD3 (protein kinase D3): pKd 6.29; kinase
- PTK2 (protein tyrosine kinase 2): pKd 6.51; kinase
- PTK2B (protein tyrosine kinase 2 beta): pKd 6.72; kinase
- RET (ret proto-oncogene): pKd 5.89; kinase
- RIOK1 (RIO kinase 1): pKd 5.21; kinase
- RIOK3 (RIO kinase 3): pKd 5.4; kinase
- RIPK1 (receptor interacting serine/threonine kinase 1): pKd 5.8; kinase
- RIPK2 (receptor interacting serine/threonine kinase 2): pKd 6.05; kinase
- RIPK3 (receptor interacting serine/threonine kinase 3): pKd 5.17; kinase
- RIPK4 (receptor interacting serine/threonine kinase 4): pKd 5.68; kinase
- ROCK1 (Rho associated coiled-coil containing protein kinase 1): pKd 5.43; kinase
- ROCK2 (Rho associated coiled-coil containing protein kinase 2): pKd 5.48; kinase
- ROS1 (ROS proto-oncogene 1, receptor tyrosine kinase): pKd 8.39; kinase
- RPS6KB1 (ribosomal protein S6 kinase B1): pKd 6.19; kinase
- SBK1 (SH3 domain binding kinase 1): pKd 5.89; kinase
- SBK3 (SH3 domain binding kinase family member 3): pKd 6.62; kinase
- SIK2 (salt inducible kinase 2): pKd 6.7; kinase
- SLK (STE20 like kinase): pKd 7.74; kinase
- SRC (SRC proto-oncogene, non-receptor tyrosine kinase): pKd 6.25; kinase
- SRPK1 (SRSF protein kinase 1): pKd 5.74; kinase
- SRPK3 (SRSF protein kinase 3): pKd 5.09; kinase
- STK10 (serine/threonine kinase 10): pKd 7.36; kinase
- STK26 (serine/threonine kinase 26): pKd 5.55; kinase
- STK3 (serine/threonine kinase 3): pKd 6; kinase
- STK35 (serine/threonine kinase 35): pKd 6.21; kinase
- STK4 (serine/threonine kinase 4): pKd 6.24; kinase
- SYK (spleen associated tyrosine kinase): pKd 5.6; kinase
- TAOK1 (TAO kinase 1): pKd 5.92; kinase
- TAOK2 (TAO kinase 2): pKd 6.05; kinase
- TAOK3 (TAO kinase 3): pKd 6.31; kinase
- TBK1 (TANK binding kinase 1): pKd 6.16; kinase
- TEK (TEK receptor tyrosine kinase): pKd 6.57; kinase
- TESK1 (testis associated actin remodelling kinase 1): pKd 6.42; kinase
- TGFBR1 (transforming growth factor beta receptor 1): pKd 6; kinase
- TIE1 (tyrosine kinase with immunoglobulin like and EGF like domains 1): pKd 6.96; kinase
- TNK1 (tyrosine kinase non receptor 1): pKd 6.49; kinase
- TNK2 (tyrosine kinase non receptor 2): pKd 6.12; kinase
- TNNI3K (TNNI3 interacting kinase): pKd 6.96; kinase
- TXK (TXK tyrosine kinase): pKd 6.07; kinase
- TYK2 (tyrosine kinase 2): pKd 6.68; kinase
- TYRO3 (TYRO3 protein tyrosine kinase): pKd 6.1; kinase
- ULK1 (unc-51 like autophagy activating kinase 1): pKd 6; kinase
- ULK2 (unc-51 like autophagy activating kinase 2): pKd 5.8; kinase
- ULK3 (unc-51 like kinase 3): pKd 5.17; kinase
- YES1 (YES proto-oncogene 1, Src family tyrosine kinase): pKd 6.11; kinase
- ZAP70 (zeta chain of T cell receptor associated protein kinase 70): pKd 5.38; kinase
